Relations of Homo sapiens TOMM5 in curated interaction databases, through Pathway Commons

TOMM5 interacts with ACOT9 (BioGRID) [PMID 31536960]; ADCK1 (BioGRID) [PMID 27499296]; AKAP1 (BioGRID) [PMID 34079125]; ANKRD34C (BioGRID) [PMID 31536960]; APP (BioGRID) [PMID 21832049]; ATP1A1 (BioGRID) [PMID 31536960]; ATP5F1B (BioGRID) [PMID 31536960]; ATP5F1C (BioGRID) [PMID 31536960]; ATP5MF (BioGRID) [PMID 31536960]; ATP6V0D1 (BioGRID) [PMID 31536960]; ATP6V1A (BioGRID) [PMID 31536960]; BCKDHA (BioGRID) [PMID 31536960]; BSG (BioGRID) [PMID 34709727]; C17orf75 (BioGRID) [PMID 31536960]; CANX (BioGRID) [PMID 31536960]; CD59 (BioGRID) [PMID 31536960]; CISD3 (BioGRID) [PMID 27499296]; CLEC16A (BioGRID) [PMID 36538041]; COA3 (BioGRID) [PMID 31536960]; COPZ1 (BioGRID) [PMID 35271311]; CORO1C (BioGRID) [PMID 31536960]; COX4I1 (BioGRID) [PMID 31536960]; COX7A2 (BioGRID) [PMID 31536960]; COX7A2L (BioGRID) [PMID 31536960]; COX7C (BioGRID) [PMID 31536960].
TOMM5 interacts with CPT1A (BioGRID) [PMID 31536960]; CYC1 (BioGRID) [PMID 31536960]; DAD1 (BioGRID) [PMID 31536960]; DDOST (BioGRID) [PMID 31536960]; DHCR7 (BioGRID) [PMID 31536960]; DIABLO (BioGRID) [PMID 35941108]; DNAJC10 (BioGRID) [PMID 31536960]; E2F4 (BioGRID) [PMID 35253629]; EEF1D (BioGRID) [PMID 31536960]; EMC2 (BioGRID) [PMID 31536960]; ERG28 (BioGRID) [PMID 31536960]; ESYT1 (BioGRID) [PMID 31536960]; FKBP8 (BioGRID) [PMID 35271311]; GBA1LP (BioGRID) [PMID 33961781]; GNB4 (BioGRID) [PMID 31536960]; HADHA (BioGRID) [PMID 31536960]; HADHB (BioGRID) [PMID 31536960]; HNRNPA3 (BioGRID) [PMID 31536960]; HNRNPD (BioGRID) [PMID 31536960]; HSP90B1 (BioGRID) [PMID 31536960]; IMMT (BioGRID) [PMID 31536960]; KPRP (BioGRID) [PMID 31536960]; MAGT1 (BioGRID) [PMID 31536960]; MGST3 (BioGRID) [PMID 31536960]; MICOS10 (BioGRID) [PMID 31536960].
TOMM5 interacts with MOGS (BioGRID) [PMID 31536960]; MT-CO2 (BioGRID) [PMID 31536960]; MTCH1 (BioGRID) [PMID 32877691]; MTCH2 (BioGRID) [PMID 31536960]; MTX1 (BioGRID) [PMID 31536960]; NAP1L1 (BioGRID) [PMID 31536960]; NDUFA4 (BioGRID) [PMID 31536960]; NDUFA5 (BioGRID) [PMID 31536960]; NDUFA8 (BioGRID) [PMID 31536960]; NDUFA9 (BioGRID) [PMID 31536960]; NDUFB4 (BioGRID) [PMID 31536960]; NDUFB8 (BioGRID) [PMID 31536960]; NDUFB9 (BioGRID) [PMID 31536960]; NDUFS1 (BioGRID) [PMID 31536960]; NDUFS2 (BioGRID) [PMID 31536960]; NDUFS3 (BioGRID) [PMID 31536960]; NDUFS5 (BioGRID) [PMID 31536960]; NDUFS7 (BioGRID) [PMID 31536960]; NDUFS8 (BioGRID) [PMID 31536960]; NDUFV1 (BioGRID) [PMID 31536960]; NEK11 (BioGRID) [PMID 31536960]; NIPSNAP1 (BioGRID) [PMID 31536960]; OCIAD1 (BioGRID) [PMID 27499296]; OCIAD2 (BioGRID) [PMID 31536960]; OGDH (BioGRID) [PMID 31536960].
TOMM5 interacts with P4HB (BioGRID) [PMID 31536960]; PCCB (BioGRID) [PMID 31536960]; PDHA1 (BioGRID) [PMID 31536960]; PDHB (BioGRID) [PMID 31536960]; PGRMC1 (BioGRID) [PMID 31536960]; PHB1 (BioGRID) [PMID 31536960]; PHB2 (BioGRID) [PMID 31536960]; PLEKHG7 (BioGRID) [PMID 33961781]; PLOD1 (BioGRID) [PMID 31536960]; PLOD3 (BioGRID) [PMID 31536960]; POTEF (BioGRID) [PMID 31536960]; PPIB (IntAct/BioGRID) [PMID 30021884]; PTMA (BioGRID) [PMID 31536960]; RAB19 (BioGRID) [PMID 31536960]; RAB1A (BioGRID) [PMID 35271311]; RAB2A (BioGRID) [PMID 31536960, 35271311]; RAB5IF (BioGRID) [PMID 31536960]; RPN1 (BioGRID) [PMID 31536960]; RPN2 (BioGRID) [PMID 31536960]; RRBP1 (BioGRID) [PMID 31536960]; SCARB1 (BioGRID) [PMID 31536960]; SCCPDH (BioGRID) [PMID 31536960]; SDF2 (BioGRID) [PMID 31536960]; SHLD3 (IntAct) [PMID 29656893]; SLC25A20 (BioGRID) [PMID 31536960].
TOMM5 interacts with SLC25A3 (BioGRID) [PMID 31536960]; SYNJ2BP (BioGRID) [PMID 31536960]; TMEM109 (BioGRID) [PMID 31536960]; TOMM20 (HPRD) [PMID 18331822]; TOMM22 (BioGRID) [PMID 31536960]; TOMM40 (BioGRID/HPRD) [PMID 18331822, 31536960]; TOMM6 (BioGRID/HPRD) [PMID 18331822, 33961781]; TOMM7 (HPRD) [PMID 18331822]; TUT7 (BioGRID) [PMID 31536960]; UQCRC1 (BioGRID) [PMID 31536960]; UQCRC2 (BioGRID) [PMID 31536960]; UQCRQ (BioGRID) [PMID 31536960]; USB1 (IntAct/BioGRID) [PMID 26496610]; VDAC2 (BioGRID) [PMID 31536960]; VDAC3 (BioGRID) [PMID 31536960]; ZNF782 (BioGRID) [PMID 31536960].
TOMM5 is in a complex with TOMM20 (IntAct/CORUM) [PMID 14681455, 18331822]; TOMM22 (IntAct/CORUM) [PMID 14681455, 18331822]; TOMM40 (IntAct/CORUM) [PMID 14681455, 18331822]; TOMM6 (IntAct/CORUM) [PMID 14681455, 18331822]; TOMM7 (IntAct/CORUM) [PMID 14681455, 18331822]; TOMM70 (IntAct/CORUM) [PMID 14681455, 18331822].